abnormal development of upper blastopore lip
Xenopus laevis, Xenbase phenotype annotations

An abnormal development of the upper blastopore lip.

Identifier: XPO:0131983

Genes whose perturbation gives this phenotype (4):
- vangl2.L (VANGL planar cell polarity protein 2 L homeolog): morpholino injection PMID:25480917
- rab11a.L (RAB11A, member RAS oncogene family L homeolog): mRNA injection PMID:25480917
- vangl2.S (VANGL planar cell polarity protein 2 S homeolog): morpholino injection PMID:25480917
- rab11a.S (RAB11A, member RAS oncogene family S homeolog): mRNA injection PMID:25480917
